# Impaired nasal mucociliary clearance

Organism: Homo sapiens
Source: Human Phenotype Ontology gene annotations

An abnormally increased amount of time required to clear mucus (and substances contained in the mucus) from the nasal mucosa. The nasal mucociliary clearance (NMC) system functions to transport the mucous layer lining the nasal epithelium towards the naso pharynx by ciliary beating in a metachronous fashion at a frequency of 7-16 Hz. NMC depends upon two principal components: physicochemical qualities and quantities of mucus and the properties of cilia that propel it. NMC is considered to be representative of pulmonary clearance. normal NMC time is determined to be up to 20 minutes. Duration of 30 minutes is considered as the cutoff point that discriminates normal subjects from subjects with impaired NMC. NMC can be measured by determination of the transport time of markers that are placed on the nasal mucosa including saccharine, radioactive markers, and dyes.

Genes with this phenotype in their diseases (1):
- GAS2L2 (growth arrest specific 2 like 2): ciliary dyskinesia, primary, 41 (OMIM:618449)

Identifier: HP:0031603
Parent terms: is a Abnormal mucociliary clearance
